# DYNC1I1

Organism: Homo sapiens
Source: Enrichr library BioPlex 2017
Set type: proteins that physically interact with the named protein or belong to its complex
Resource: http://bioplex.hms.harvard.edu/

Genes (11):
- DYNC1H1 (dynein cytoplasmic 1 heavy chain 1)
- DYNC1LI2 (dynein cytoplasmic 1 light intermediate chain 2)
- PRMT2IP (PRMT2 interacting protein)
- SACK1D (scaffolding CK1 anchoring protein D)
- MGA (MAX dimerization protein MGA)
- DYNC2I2 (dynein 2 intermediate chain 2)
- RPL23 (ribosomal protein L23)
- DYNC1LI1 (dynein cytoplasmic 1 light intermediate chain 1)
- DISC1 (DISC1 scaffold protein)
- DYNC1I2 (dynein cytoplasmic 1 intermediate chain 2)
- SAMD1 (sterile alpha motif domain containing 1)
